outer dynein arm assembly
Danio rerio, Gene Ontology annotations

The aggregation, arrangement and bonding together of a set of components to form an axonemal dynein outer arm, an outer arm structure present on the outer doublet microtubules of ciliary and flagellar axonemes.

Identifier: GO:0036158
Synonyms: ODA assembly
Parent terms: is a axonemal dynein complex assembly
Aspect: biological process
Evidence codes: IBA biological aspect of ancestor; IEA electronic annotation; IGI genetic interaction; IMP mutant phenotype; ISS sequence or structural similarity

Genes annotated directly (9):
- odad3 (outer dynein arm docking complex subunit 3): acts upstream of or within, IMP PMID:25192045 | involved in, IEA; IBA
- daw1 (dynein assembly factor with WD repeats 1): acts upstream of positive effect, ISS
- clxn (calaxin): involved in, ISS
- odad4 (outer dynein arm docking complex subunit 4): involved in, ISS
- dnai2b (dynein, axonemal, intermediate chain 2b): involved in, IBA
- pierce1 (piercer of microtubule wall 1): acts upstream of or within, IGI with ZFIN:ZDB-GENO-240311-1 PMID:34715025
- zmynd10 (zinc finger, MYND-type containing 10): involved in, ISS; IBA
- dnaaf11 (dynein axonemal assembly factor 11): acts upstream of or within, ISS | involved in, IBA
- dnal1 (dynein, axonemal, light chain 1): involved in, IBA
